microRNA set: kinase activator activity (GO:0019209)
Species: Homo sapiens
Database: miEAA, GO Annotations indirect mature

microRNAs (325):
hsa-let-7b-5p, hsa-let-7i-5p, hsa-miR-100-3p, hsa-miR-100-5p, hsa-miR-103a-2-5p, hsa-miR-103a-3p, hsa-miR-106a-5p, hsa-miR-106b-5p, hsa-miR-10a-3p, hsa-miR-10a-5p, hsa-miR-10b-5p, hsa-miR-1183, hsa-miR-1207-5p, hsa-miR-1224-3p, hsa-miR-1229-5p, hsa-miR-1234-3p, hsa-miR-125b-1-3p, hsa-miR-1271-5p, hsa-miR-1273h-5p, hsa-miR-1276, hsa-miR-1277-5p, hsa-miR-128-3p, hsa-miR-1285-3p, hsa-miR-129-5p, hsa-miR-1295b-5p,
hsa-miR-1304-3p, hsa-miR-1306-5p, hsa-miR-130a-3p, hsa-miR-132-3p, hsa-miR-1343-5p, hsa-miR-135a-5p, hsa-miR-135b-5p, hsa-miR-136-3p, hsa-miR-141-3p, hsa-miR-142-3p, hsa-miR-1468-3p, hsa-miR-149-3p, hsa-miR-149-5p, hsa-miR-150-5p, hsa-miR-153-3p, hsa-miR-155-3p, hsa-miR-155-5p, hsa-miR-15a-5p, hsa-miR-15b-5p, hsa-miR-16-1-3p, hsa-miR-16-5p, hsa-miR-17-5p, hsa-miR-181a-5p, hsa-miR-181b-5p, hsa-miR-181c-5p,
hsa-miR-181d-5p, hsa-miR-182-5p, hsa-miR-1827, hsa-miR-186-3p, hsa-miR-186-5p, hsa-miR-1909-3p, hsa-miR-190a-3p, hsa-miR-1910-3p, hsa-miR-1912-3p, hsa-miR-192-5p, hsa-miR-195-5p, hsa-miR-197-5p, hsa-miR-19a-3p, hsa-miR-19b-3p, hsa-miR-200a-3p, hsa-miR-200b-3p, hsa-miR-200c-3p, hsa-miR-203a-3p, hsa-miR-20a-5p, hsa-miR-20b-5p, hsa-miR-21-5p, hsa-miR-2114-3p, hsa-miR-212-3p, hsa-miR-215-5p, hsa-miR-218-1-3p,
hsa-miR-224-3p, hsa-miR-2278, hsa-miR-2681-5p, hsa-miR-2682-5p, hsa-miR-26a-5p, hsa-miR-26b-5p, hsa-miR-27a-3p, hsa-miR-27b-3p, hsa-miR-298, hsa-miR-302a-3p, hsa-miR-302b-3p, hsa-miR-302b-5p, hsa-miR-302c-3p, hsa-miR-302c-5p, hsa-miR-302d-3p, hsa-miR-302d-5p, hsa-miR-302e, hsa-miR-3074-5p, hsa-miR-30b-3p, hsa-miR-30c-1-3p, hsa-miR-30c-2-3p, hsa-miR-3122, hsa-miR-3130-5p, hsa-miR-3132, hsa-miR-3144-3p,
hsa-miR-3148, hsa-miR-3150a-3p, hsa-miR-3175, hsa-miR-3187-5p, hsa-miR-3190-5p, hsa-miR-3192-3p, hsa-miR-32-5p, hsa-miR-33a-3p, hsa-miR-33a-5p, hsa-miR-340-5p, hsa-miR-34a-5p, hsa-miR-34b-5p, hsa-miR-3606-3p, hsa-miR-3612, hsa-miR-3613-3p, hsa-miR-3615, hsa-miR-3672, hsa-miR-3681-5p, hsa-miR-3685, hsa-miR-3686, hsa-miR-3689a-3p, hsa-miR-3689b-3p, hsa-miR-3689c, hsa-miR-370-3p, hsa-miR-3714,
hsa-miR-372-3p, hsa-miR-373-3p, hsa-miR-375-3p, hsa-miR-378g, hsa-miR-383-3p, hsa-miR-384, hsa-miR-3913-5p, hsa-miR-3926, hsa-miR-3929, hsa-miR-409-3p, hsa-miR-410-3p, hsa-miR-424-5p, hsa-miR-429, hsa-miR-4292, hsa-miR-4308, hsa-miR-4311, hsa-miR-4327, hsa-miR-4433a-3p, hsa-miR-4455, hsa-miR-4473, hsa-miR-4478, hsa-miR-4482-5p, hsa-miR-4486, hsa-miR-449c-5p, hsa-miR-4505,
hsa-miR-450a-1-3p, hsa-miR-452-5p, hsa-miR-455-3p, hsa-miR-4649-3p, hsa-miR-4667-5p, hsa-miR-4668-5p, hsa-miR-4671-3p, hsa-miR-4676-3p, hsa-miR-4693-5p, hsa-miR-4698, hsa-miR-4700-5p, hsa-miR-4716-5p, hsa-miR-4717-5p, hsa-miR-4728-5p, hsa-miR-4731-5p, hsa-miR-4735-5p, hsa-miR-4738-3p, hsa-miR-4743-5p, hsa-miR-4762-3p, hsa-miR-4763-3p, hsa-miR-4772-3p, hsa-miR-4775, hsa-miR-4777-3p, hsa-miR-4781-3p, hsa-miR-4783-5p,
hsa-miR-4786-5p, hsa-miR-484, hsa-miR-485-5p, hsa-miR-488-3p, hsa-miR-490-3p, hsa-miR-490-5p, hsa-miR-495-5p, hsa-miR-497-5p, hsa-miR-5011-5p, hsa-miR-503-3p, hsa-miR-504-5p, hsa-miR-5089-5p, hsa-miR-510-3p, hsa-miR-512-3p, hsa-miR-513a-3p, hsa-miR-513c-3p, hsa-miR-5189-5p, hsa-miR-519d-3p, hsa-miR-520a-3p, hsa-miR-520b-3p, hsa-miR-520c-3p, hsa-miR-520d-3p, hsa-miR-520e-3p, hsa-miR-520f-3p, hsa-miR-520g-3p,
hsa-miR-520h, hsa-miR-522-3p, hsa-miR-526b-3p, hsa-miR-548a-3p, hsa-miR-548ae-3p, hsa-miR-548ag, hsa-miR-548ah-3p, hsa-miR-548ai, hsa-miR-548aj-3p, hsa-miR-548aj-5p, hsa-miR-548am-3p, hsa-miR-548aq-3p, hsa-miR-548ar-3p, hsa-miR-548au-3p, hsa-miR-548aw, hsa-miR-548az-3p, hsa-miR-548ba, hsa-miR-548c-3p, hsa-miR-548e-3p, hsa-miR-548f-3p, hsa-miR-548f-5p, hsa-miR-548g-3p, hsa-miR-548g-5p, hsa-miR-548j-3p, hsa-miR-548s,
hsa-miR-548x-3p, hsa-miR-548x-5p, hsa-miR-550b-3p, hsa-miR-552-3p, hsa-miR-552-5p, hsa-miR-5582-3p, hsa-miR-5589-5p, hsa-miR-5591-3p, hsa-miR-561-3p, hsa-miR-568, hsa-miR-5681a, hsa-miR-5690, hsa-miR-570-5p, hsa-miR-574-5p, hsa-miR-5787, hsa-miR-583, hsa-miR-590-3p, hsa-miR-605-3p, hsa-miR-6073, hsa-miR-6083, hsa-miR-612, hsa-miR-6124, hsa-miR-619-5p, hsa-miR-628-5p, hsa-miR-648,
hsa-miR-6499-3p, hsa-miR-650, hsa-miR-6506-5p, hsa-miR-6511a-5p, hsa-miR-6512-3p, hsa-miR-6513-5p, hsa-miR-6516-5p, hsa-miR-653-5p, hsa-miR-665, hsa-miR-668-3p, hsa-miR-6715b-3p, hsa-miR-6716-5p, hsa-miR-6720-5p, hsa-miR-6722-3p, hsa-miR-6730-5p, hsa-miR-6736-3p, hsa-miR-6740-5p, hsa-miR-6763-5p, hsa-miR-6771-3p, hsa-miR-6778-3p, hsa-miR-6779-5p, hsa-miR-6780a-5p, hsa-miR-6783-5p, hsa-miR-6785-5p, hsa-miR-6787-3p,
hsa-miR-6788-5p, hsa-miR-6791-5p, hsa-miR-6799-5p, hsa-miR-6800-3p, hsa-miR-6808-5p, hsa-miR-6809-5p, hsa-miR-6817-3p, hsa-miR-6823-3p, hsa-miR-6825-5p, hsa-miR-6838-5p, hsa-miR-6846-3p, hsa-miR-6849-3p, hsa-miR-6849-5p, hsa-miR-6859-3p, hsa-miR-6860, hsa-miR-6861-5p, hsa-miR-6864-3p, hsa-miR-6867-5p, hsa-miR-6871-5p, hsa-miR-6883-5p, hsa-miR-6884-5p, hsa-miR-6890-3p, hsa-miR-6893-3p, hsa-miR-6893-5p, hsa-miR-7-5p,
hsa-miR-7106-5p, hsa-miR-7107-5p, hsa-miR-7113-3p, hsa-miR-7150, hsa-miR-7151-3p, hsa-miR-7152-5p, hsa-miR-7160-5p, hsa-miR-7162-3p, hsa-miR-769-5p, hsa-miR-770-5p, hsa-miR-7851-3p, hsa-miR-7977, hsa-miR-8089, hsa-miR-875-5p, hsa-miR-887-5p, hsa-miR-892a, hsa-miR-892c-3p, hsa-miR-92a-3p, hsa-miR-92b-3p, hsa-miR-93-3p, hsa-miR-93-5p, hsa-miR-933, hsa-miR-939-5p, hsa-miR-940, hsa-miR-96-5p
